Organism: Homo sapiens
Source: Harmonizome dataset Phosphosite Textmining Biological Term Annotations
Set type: biological term
Association: protein-biological term associations by occurrence of biological term in abstracts of publications describing phosphosite on protein
Measurement: association by text-mining

Genes (665):
RPS6, H3C1, CLDN3, TRPV6, CCDC6, PRLR, IL22RA1, LGALS3, RAD51, STK38L, NEK6, TRAF1, RPS6KA5, VAMP2, SMAD9, INCA1, GYS1, CLDN4, CCNE1, WDR77, GPSM2, CFL1, CRK, ATRIP, TGM2,
KIF23, PGK1, BCL2, MECOM, IRF3, PRKDC, ZBTB16, FGFR3, CHEK1, BLM, TCF7L2, FANCE, CABYR, INCENP, CARD11, MAGEA11, WNK4, STK3, NKX3-1, CDC25B, PARD6A, PFKFB2, HDAC8, ANXA1, CDK2AP1,
RBM17, DEPTOR, KARS1, RET, FBXW7, SH3PXD2B, UBE2I, KIT, FADD, SLC5A5, FOXM1, CDKN1B, NR3C1, TOP1, HSP90AA1, ABL2, KRT17, PRKD1, MC1R, BUB1B, BAG3, RALBP1, CDX2, MAPK7, STAT2,
MAPK3, HDAC9, RAD52, OGG1, TWIST1, MXD1, CDCA5, VHL, RB1, BRAF, PRL, MARCKSL1, TGFBR3, ITCH, TGFB1I1, PTK2, L1CAM, MDM4, MMP14, IRF4, MUTYH, CSF2RB, ITGB3BP, DLC1, SERPINA1,
FOXO1, CD44, PPP2CA, TRAF2, AKT2, AGAP2, EEF2K, FANCM, EZR, PIN1, FYN, GATA6, YAP1, TDG, MARCKS, H2AX, MYBBP1A, ABCC1, WWTR1, GJA4, PSMB4, ADAM17, PAWR, KLF10, DCC,
RRAS, HIP1, NBN, JUN, PPP1R12A, GSK3B, ACACA, H2BC3, MAPK14, CARD9, CCDC88A, MVP, WRN, PIMREG, ETS1, PLK1, STK4, PDPK1, BMX, LPAR1, TLN1, SMC1A, IGFBP6, HCRTR1, HDAC7,
LRATD1, NDC80, CAD, MET, PSMB6, KRT8, USP8, CHUK, TOPBP1, MSN, PPARGC1A, CUX1, PLXNB1, ERBB4, KLF5, BCL2L11, PTPRA, PKM, AQP4, CRKL, KRT18, TNS3, SMC3, PHF20, FLT1,
TXN, SRPK1, NFATC2, CBY1, GATA1, SH3PXD2A, ITGB5, RUNX3, F3, WNK1, HORMAD1, PELP1, PHLPP1, TP63, ARAP1, HMGN1, APIP, TP53, EIF2S1, SFN, ECT2, DOK2, GRB7, TRIO, GAB2,
CHN2, ADD3, AATF, E2F1, CUEDC2, RICTOR, POLH, PGR, TFEB, PGAM1, SMAD3, PIK3C3, PPP1R14B, TPD52, DCTN1, STAT1, LPXN, LCP1, CDKN2A, PRKCZ, CASP7, PARVA, PPP1R1C, NOS2, CHEK2,
IKZF1, HMGA1, PTPN11, SERPINF1, IL10RA, ELAVL1, APAF1, IKBKG, CDKN1C, MYC, JAK2, ARID4A, CCNE2, RPLP2, CDKN1A, CCAR1, PHGDH, TNK2, EPHA2, ARHGAP5, MKNK1, CDK5, UPF1, USP10, RALGAPA2,
ESR2, PDK1, NCOA3, MGMT, SLC9A1, SMARCAL1, ENAH, YBX1, GMNN, PTK2B, NIBAN1, ATF2, FBXO4, ELF3, MCM7, NOTCH1, CDK10, EIF3H, STAT3, TGFBR1, DOCK1, SPEN, DYNLL1, NPM1, EZH2,
CFLAR, HDAC5, PRDX1, CAMK1, RAF1, PTTG1IP, ABL1, ZFP36, CXCR4, RACK1, SPHK2, GSTP1, VCP, STAT5B, DAXX, PML, SRSF1, RPS6KB1, AKT1S1, RORA, PGRMC1, SSTR2, IRAK1BP1, CREM, PLK4,
IKBKB, SRC, CCNB1, NANOG, CDCA8, PMAIP1, MAPKAPK2, UIMC1, MAP9, IRS1, CAV1, NEK2, CCND3, RPTOR, DLGAP5, RALB, PARN, CASP6, SYN1, SH3GL1, CDK9, KCNA1, LIMK2, ITPR1, YY1,
CTNND1, RPA2, CEP250, NCOA1, AXIN1, KDR, SYK, DUT, MDM2, NFKBIA, DEK, MYL12B, ABCG2, PRKAA1, RNF11, ATR, YWHAZ, CAMK2A, FGFR1, TICRR, BANP, CYLD, NFE2L2, CAV2, CIC,
TPM1, ELF4, STAT5A, NEDD9, STK38, FOXO3, CEBPB, ATG5, TSC2, CTBP1, H3-3A, TLR4, HNF4A, DUSP4, BLVRA, CASP1, PHB1, TGFBR2, ITGB4, CDC25A, PALLD, MRTFA, ZAP70, FHIT, MUC1,
AURKAIP1, TRIM28, MAP2K1, CDK4, BRCA1, LIMA1, LCK, ATF4, CSRP1, HK2, PEAK1, GSK3A, ESR1, RBBP8, CORO1C, CTTN, ERBB3, BIK, GAPDH, NEK7, SIRT1, USF1, HSPA1A, PPP2R5C, KHDRBS1,
ATM, MAFA, BARD1, SNAP91, DCK, RAD17, PIK3R1, VAV1, PRKCB, TP73, PRKD2, GATA3, CEACAM1, MARK3, NUAK1, GLUL, CSNK1E, CBLB, WASL, PLCG1, HDAC4, ORC2, TRIP6, MAP3K11, CDK1,
GLI1, SPIN1, MCM2, AKTIP, PRKCI, LRP6, ARAP3, NOS3, CSNK1D, SGK1, FOS, ETV1, SP1, GATA4, ADD1, CUL5, IGF1R, PNPT1, DVL2, ITGB1, MYL9, RIPK2, BCAR1, CYP19A1, SMPD1,
TLK1, ISCU, PAK1, YES1, MAP2K5, CTNNB1, ELK1, PROM1, PLD2, PDGFRB, TERT, PIM1, RUNX2, CLDN7, PCNA, SMAD5, POLR2A, MEP1B, GJA1, HSP90AB1, PXN, TACC3, LAMTOR5, PRKCE, TBX2,
MAK, WBP2, NDRG1, STK26, DVL1, EEF1A1, CETN2, ALK, FANCG, TP53BP1, RASSF1, EIF4E, FEN1, SHC1, CHKA, SSH1, ERBB2, FOXO4, MYB, BCR, LATS2, BCL2L1, TAGLN2, UHRF1, MAPK1,
CSNK2A1, PA2G4, JAK1, BAD, CIB1, STMN1, MAP2K4, EIF2AK2, AKT1, IFNAR2, PAK4, MAP3K5, DZIP1, PTEN, TFRC, GAB1, PPP1R12C, NR5A1, RPS6KA1, AURKB, WEE1, AQP5, GRB10, PPARG, MEN1,
VASP, CDH5, URI1, NR5A2, IL6ST, USP4, LASP1, BRIP1, DAPK1, DACT1, RPS6KB2, SMAD2, NOXA1, VIM, MAPT, XBP1, PBK, EIF4EBP1, STRADA, PIK3R2, TNIK, PPP1R1B, CDC5L, PPP1R14A, EGFR,
CA9, SQSTM1, NCOR1, PAK2, RGS19, ERG, ANXA2, PLAU, CBL, FES, COPS6, HSPB1, PAG1, TJP1, HORMAD2, TSC1, CCKBR, AFAP1L2, CKAP2, DAB2, LDHA, CCND1, TFAM, HNRNPL, HMGB1,
DNMT1, PACS2, MCL1, PDHA1, CDK6, STK11, PREX1, FSCN1, STAT6, CASP2, LIMK1, PRKCD, AR, CASP8, CREB1, RPS6KA3, ENOSF1, USP7, FLT3, AURKA, ARHGDIB, FOXA2, SSB, RELA, TTK,
NIFK, PTTG1, MYH9, XIAP, HRAS, ETS2, PEA15, KAT7, BMI1, ARHGEF2, RXRA, NEK11, CLU, SMAD1, BECN1, CDC25C, FBXO31, SIKE1, MTOR, PTK6, SGK3, CSNK2B, MKNK2, FANCD2, MCC,
HJURP, PRKCA, DLG1, LYN, PPP1CA, TSPY1, CTNNA1, BAX, PRKACA, HIF1A, MAPK8, BIRC5, IGFBP3, MAF1, FOSL1, HAVCR2, AKT3, KMT2A, SNAI1, KSR1, DDX5, CEBPA, CREBBP, ATF1, UGT2B7,
DCLRE1C, MAPRE2, MAPK9, SPRY2, BRCA2, AHR, WWOX, H3-3B, LATS1, PFKFB3, CDCP1, RARA, CDK2, HSF1, FLNA

Gene set: cancer
A malignant neoplasm in which new abnormal tissue grow by excessive cellular division and proliferation more rapidly than normal and continues to grow after the stimuli that initiated the new growth cease. (Experimental Factor Ontology, EFO_0000311)
